Organism: Homo sapiens
Source: Harmonizome dataset GO Biological Process Annotations 2025
Set type: biological process
Association: gene-biological process associations from curated gene annotations
Measurement: association by literature curation

Genes (53):
- ACD (ACD shelterin complex subunit and telomerase recruitment factor)
- ARTN (artemin)
- ATRX (ATRX chromatin remodeler)
- AURKB (aurora kinase B)
- DHX36 (DEAH-box helicase 36)
- EID3 (EP300 interacting inhibitor of differentiation 3)
- ERCC1 (ERCC excision repair 1, endonuclease non-catalytic subunit)
- ERCC4 (ERCC excision repair 4, endonuclease catalytic subunit)
- GNL3 (G protein nucleolar 3)
- HDAC8 (histone deacetylase 8)
- KLF4 (KLF transcription factor 4)
- LMNA (lamin A/C)
- MAP2K7 (mitogen-activated protein kinase kinase 7)
- MAP3K4 (mitogen-activated protein kinase kinase kinase 4)
- MAPK1 (mitogen-activated protein kinase 1)
- MAPK15 (mitogen-activated protein kinase 15)
- MAPK3 (mitogen-activated protein kinase 3)
- MAPKAPK5 (MAPK activated protein kinase 5)
- MRE11 (MRE11 double strand break repair nuclease)
- MYC (MYC proto-oncogene, bHLH transcription factor)
- NEK2 (NIMA related kinase 2)
- NEK7 (NIMA related kinase 7)
- NSMCE1 (NSE1 component of SMC5/6 complex)
- NSMCE2 (NSE2 SUMO ligase component of SMC5/6 complex)
- NSMCE3 (NSE3 component of SMC5/6 complex)
- NSMCE4A (NSE4A component of SMC5/6 complex)
- NVL (nuclear VCP like)
- PKIB (cAMP-dependent protein kinase inhibitor beta)
- PML (PML nuclear body scaffold)
- PNKP (polynucleotide kinase 3'-phosphatase)
- POT1 (protection of telomeres 1)
- PPP1R10 (protein phosphatase 1 regulatory subunit 10)
- PRKCQ (protein kinase C theta)
- RAD50 (RAD50 double strand break repair protein)
- RTEL1 (regulator of telomere elongation helicase 1)
- SIRT6 (sirtuin 6)
- SLF1 (SMC5/6 complex localization factor 1)
- SLF2 (SMC5/6 complex localization factor 2)
- SLX4 (SLX4 structure-specific endonuclease subunit)
- SMC5 (structural maintenance of chromosomes 5)
- SMC6 (structural maintenance of chromosomes 6)
- SMG1 (SMG1 nonsense mediated mRNA decay associated PI3K related kinase)
- SMG5 (SMG5 nonsense mediated mRNA decay factor)
- SMG6 (SMG6 nonsense mediated mRNA decay factor)
- SRC (SRC proto-oncogene, non-receptor tyrosine kinase)
- TERF1 (telomeric repeat binding factor 1)
- TERF2 (telomeric repeat binding factor 2)
- TERF2IP (TERF2 interacting protein)
- TINF2 (TERF1 interacting nuclear factor 2)
- UPF1 (UPF1 RNA helicase and ATPase)
- USP7 (ubiquitin specific peptidase 7)
- XRCC5 (X-ray repair cross complementing 5)
- YLPM1 (YLP motif containing 1)

Gene set: regulation of telomere maintenance
Any process that modulates the frequency, rate or extent of a process that affects and monitors the activity of telomeric proteins and the length of telomeric DNA. (Gene Ontology, GO_0032204)
Link: http://amigo.geneontology.org/amigo/term/GO:0032204
